Organism: Mus musculus
Source: MSigDB 2026.2.Mm, Mammalian Phenotype Ontology

Members (52):
- Abce1 (ATP-binding cassette, sub-family E member 1)
- Ahnak (AHNAK nucleoprotein)
- Avp (arginine vasopressin)
- Bcl2l11 (BCL2 like 11)
- Bscl2 (BSCL2 lipid droplet biogenesis associated, seipin)
- Col1a2 (collagen, type I, alpha 2)
- Col4a3 (collagen, type IV, alpha 3)
- Col4a5 (collagen, type IV, alpha 5)
- Daam2 (dishevelled associated activator of morphogenesis 2)
- Dyrk1b (dual-specificity tyrosine phosphorylation regulated kinase 1b)
- Dyrk2 (dual-specificity tyrosine phosphorylation regulated kinase 2)
- Ecrg4 (ECRG4 augurin precursor)
- Eif1ad (eukaryotic translation initiation factor 1A domain containing)
- Elmod1 (ELMO/CED-12 domain containing 1)
- Epg5 (ectopic P-granules 5 autophagy tethering factor)
- Eps8l2 (EPS8-like 2)
- Etv6 (ets variant 6)
- Fabp1 (fatty acid binding protein 1, liver)
- Fdx2 (ferredoxin 2)
- Ikzf3 (IKAROS family zinc finger 3)
- Ikzf5 (IKAROS family zinc finger 5)
- Il2ra (interleukin 2 receptor, alpha chain)
- Itch (itchy, E3 ubiquitin protein ligase)
- Itgae (integrin alpha E, epithelial-associated)
- Klhl29 (kelch-like 29)
- Lcmt1 (leucine carboxyl methyltransferase 1)
- Ldb3 (LIM domain binding 3)
- Lyn (Lyn proto-oncogene, Src family tyrosine kinase)
- Mapkapk2 (MAP kinase-activated protein kinase 2)
- Mmrn1 (multimerin 1)
- Morc3 (microrchidia 3)
- Pdpr (pyruvate dehydrogenase phosphatase regulatory subunit)
- Pdzd8 (PDZ domain containing 8)
- Phb1 (prohibitin 1)
- Pkn1 (protein kinase N1)
- Ppm1m (protein phosphatase 1M)
- Ppp4c (protein phosphatase 4, catalytic subunit)
- Ptdss1 (phosphatidylserine synthase 1)
- Pts (6-pyruvoyl-tetrahydropterin synthase)
- Rab19 (RAB19, member RAS oncogene family)
- Rnd3 (Rho family GTPase 3)
- Rnf10 (ring finger protein 10)
- Slc28a3 (solute carrier family 28 (sodium-coupled nucleoside transporter), member 3)
- Smoc1 (SPARC related modular calcium binding 1)
- Stat1 (signal transducer and activator of transcription 1)
- Stx7 (syntaxin 7)
- Sun2 (Sad1 and UNC84 domain containing 2)
- Tnfrsf1a (tumor necrosis factor receptor superfamily, member 1a)
- Tnip1 (TNFAIP3 interacting protein 1)
- Trf (transferrin)
- Txlna (taxilin alpha)
- Xbp1 (X-box binding protein 1)

Set: MP_ABNORMAL_LARGE_UNSTAINED_CELL_NUMBER
aberrant number of larger than normal cells which are unstained using routine blood count methodologies; large unstained cells (LUC) are larger than normal lymphocytes, and may be atypical lymphocytes, myeloperoxidase deficient cells or peroxidase negative blasts
Exact source: MP:0012360
